XRN1
Homo sapiens, miEAA, NPInter mature

microRNAs (15):
- hsa-miR-190a-5p
- hsa-miR-205-3p
- hsa-miR-223-3p
- hsa-miR-224-5p
- hsa-miR-25-3p
- hsa-miR-32-3p
- hsa-miR-33a-3p
- hsa-miR-33b-3p
- hsa-miR-363-3p
- hsa-miR-367-3p
- hsa-miR-370-3p
- hsa-miR-409-5p
- hsa-miR-4325
- hsa-miR-92a-1-5p
- hsa-miR-92b-3p
